# MP_INCREASED_SPLEEN_IRON_LEVEL

Organism: Mus musculus
Source: MSigDB 2026.2.Mm, Mammalian Phenotype Ontology

increase in the amount of iron present in the spleen tissue

Members (19):
Add2, Ank1, Cp, Epb42, Fbxl5, Grk6, Gt(ROSA)26Sor, Hfe, Hyal2, Kcnn4, Klf1, Nmnat3, Prkab1, Prkag1, Slc40a1, Slc48a1, Spic, Tfr2, Uros

Exact source: MP:0008809
